# KAT7 (lysine acetyltransferase 7)

Organism: Homo sapiens
Source: ChEA3 tissue library, circulatory
Content: genes co-expressed with the factor in samples of this tissue

Co-expressed genes (300):
CACNA1E, AC013470.8, IFNL3P1, TBR1, KLHDC7A, LRRC4C, AC004386.4, AC091493.1, UBTFL11, RP11-401N16.2, DPP6, ASIC2, GGT6, NMD3, OPRK1, TCF24, HTATSF1P1, G6PC2, RP11-613H2.2, LYPD4, SYT12, Z97634.3, OR9Q1, ARX, SENP7,
CRB1, GRM3, SLC17A8, RP11-629F19.1, CIROZ, CNOT7, NEK8, ARHGAP44, MYO3B, ADAM29, OR51E2, RP11-492D6.3, RP1-296G17.3, RP5-928E24.4, LDLRAD1, RP11-154D6.2, CPEB1, MARCHF6, TBX6, CICP27, AC013474.4, RND2, PPIL6, FAM110D, AARS1P1,
ABC12-47043100G14.2, ABHD17AP7, AC003958.6, AC004062.2, AC004866.1, AC005040.3, AC005042.1, AC005176.1, AC005176.3, AC005178.1, AC005626.3, AC005741.2, AC005777.3, AC005794.1, AC006070.12, AC006133.7, AC006328.1, AC006328.9, AC006335.10, AC006390.4, AC006499.9, AC007115.3, AC007322.1, AC007322.3, AC007322.5,
AC007742.3, AC007967.2, AC007967.4, AC008622.1, AC008641.1, AC008984.7, AC009161.1, LINC03052, AC009237.6, AC009477.7, AC009480.4, AC009491.1, AC009892.2, AC009947.5, AC009969.1, AC010086.5, AC010141.1, AC010141.6, AC010141.8, AC010154.2, AC010518.2, AC010518.3, AC011233.2, AC011380.1, AC012005.2,
AC012075.1, AC012363.1, AC013410.2, AC013442.1, AC015818.6, AC016734.1, AC018696.4, AC018880.1, AC018902.1, AC019185.3, AC022210.1, AC023274.4, AC023274.6, AC024082.3, AC026449.1, AC027124.2, AC027124.3, AC053503.2, AC055866.1, AC062016.3, AC063956.1, AC063956.2, AC068287.1, AC069499.1, AC073130.2,
AC073464.6, AC078974.2, AC087499.8, AC087651.1, AC090955.5, AC091069.1, AC091304.1, AC092170.1, AC092601.1, AC092628.3, AC097463.2, AC097499.2, AC098784.1, AC103563.3, AC103563.6, AC104581.1, AC105009.1, AC106901.1, AC112719.1, AC114755.2, AC126407.1, AC127391.3, AC133104.2, AC136616.3, AC137675.1,
AC138623.1, AC171558.2, ADAM20P3, AF196972.10, AF228730.5, AF238380.8, AGPAT5P1, AL031601.4, AL049872.1, AL135842.1, AL138751.1, AL158839.1, AL162426.1, AL356135.1, AL591704.7, AL645922.1, AP000244.11, AP000350.8, AP000567.27, AP000648.3, AP000705.6, AP000859.4, AP001506.1, AP001888.1, AP006294.2,
AP1B1P2, APOOP3, ARAFP1, ARAFP2, ARAFP3, ARL2BPP7, ARL2BPP8, ARL5AP1, ATP5MC1P8, ATP6V0E1P4, B3GNT2P1, BCRP9, BNIP3P31, BOD1P2, BOLA3P1, BPY2DP, BRD9P1, BRK1P2, BRWD1P1, BRWD1P2, BTBD7P2, BTG4P1, BUB1P1, C1QL1P1, CDRT15P5,
C2orf69P4, CALML5, CDY12P, CDY13P, CDY14P, CDY15P, CDY17P, CDY19P, CDY1B, CDY23P, CDY2B, CDY5P, CDY8P, CDY9P, CEND1P1, CFTRP3, CH17-132F21.4, CH17-184J24.2, CH17-184J24.3, CH17-184J24.4, CH17-184J24.5, CH17-212P11.6, CH17-212P11.8, CH17-220P3.1, CH17-220P3.2,
CH17-220P3.3, CH17-223I5.1, CH17-223I5.10, CH17-223I5.7, CH17-333M13.2, CH17-60O17.6, CHEK2P3, CHEK2P4, CLUHP2, COX6CP8, CR753845.1, CR759815.1, CR847794.1, CRIP1P1, CRYGEP, CRYGGP, CST11, CST9LP2, CSTP1, CT45A8, CT45A9, CT476828.1, CT476828.10, CT476828.11, CT476828.12,
CT476828.13, CT476828.14, CT476828.15, CT476828.16, CT476828.17, CT476828.18, CT476828.19, CT476828.2, CT476828.22, CT476828.23, CT476828.24, CT476828.25, CT476828.3, CT476828.4, CT476828.6, CT476828.7, CT476828.8, CT476828.9, CT47A1, CT47A10, CT47A2, CT47A3, CT47A4, CT47A5, CT47A6,
CT47A7, CT47A8, CT47A9, CTA-21C21.1, CTA-415G2.2, CTB-47B8.4, CTB-60E11.12, CTB-83J4.3, CTC-233O10.1, CTC-258N23.3, CTC-281M20.3, CTC-394G3.1, CTC-457E21.4, CTC-457E21.7, CTC-550B14.10, CTC-575C13.3, CTC-661I16.2, CTD-2008P7.7, CTD-2031P19.4, CTD-2054H24.1, CTD-2057D4.2, CTD-2132H18.3, CTD-2132H18.5, CTD-2151A2.2, CTD-2151A2.3
